# Ganglion cells, Brain

Organism: Homo sapiens
Source: singleCellBase
Tissue: Brain

Markers, PMID 32051547 (3):
- NEFL (neurofilament light chain)
- PCP4 (Purkinje cell protein 4)
- NEFM (neurofilament medium chain)

Subtypes: Retinal ganglion cells
Papers: Glial cell diversity and methamphetamine-induced neuroinflflammation in Human cerebral organoids
